Phenotype: Sideroblastic anemia
Organism: Homo sapiens
Source: Human Phenotype Ontology gene annotations
Sideroblastic anemia results from a defect in the incorporation of iron into the heme molecule. A sideroblast is an erythroblast that has stainable deposits of iron in cytoplasm (this can be demonstrated by Prussian blue staining).
Identifier: HP:0001924
Synonyms: Hypersideremic anaemia; Hypersideremic anemia; Sideroblastic anaemia
Parent terms: is a Anemia of inadequate production
Child terms with annotated genes: Pyridoxine-responsive sideroblastic anemia (24)

Genes with this phenotype in their diseases (12):
- ABCB7 (ATP binding cassette subfamily B member 7): X-linked sideroblastic anemia with ataxia (OMIM:301310, 3/3); X-linked sideroblastic anemia and spinocerebellar ataxia (ORPHA:2802, frequent)
- ALAS2 (5'-aminolevulinate synthase 2): X-linked sideroblastic anemia 1 (OMIM:300751, 1/1)
- HSPA9 (heat shock protein family A (Hsp70) member 9): autosomal dominant sideroblastic anemia (OMIM:182170)
- ISCU (iron-sulfur cluster assembly enzyme): hereditary myopathy with lactic acidosis due to ISCU deficiency (OMIM:255125)
- LARS2 (leucyl-tRNA synthetase 2, mitochondrial): hydrops-lactic acidosis-sideroblastic anemia-multisystemic failure syndrome (OMIM:617021)
- PUS1 (pseudouridine synthase 1): myopathy, lactic acidosis, and sideroblastic anemia 1 (OMIM:600462, 2/2)
- SLC19A2 (solute carrier family 19 member 2): thiamine-responsive megaloblastic anemia syndrome (OMIM:249270)
- SLC25A38 (solute carrier family 25 member 38): sideroblastic anemia 2 (OMIM:205950)
- STEAP3 (STEAP3 metalloreductase): severe congenital hypochromic anemia with ringed sideroblasts (OMIM:615234, 1/3)
- TRNT1 (tRNA nucleotidyl transferase 1): congenital sideroblastic anemia-B-cell immunodeficiency-periodic fever-developmental delay syndrome (OMIM:616084, 12/12)
- WFS1 (wolframin ER transmembrane glycoprotein): Wolfram syndrome 1 (OMIM:222300)
- YARS2 (tyrosyl-tRNA synthetase 2): myopathy, lactic acidosis, and sideroblastic anemia 2 (OMIM:613561, 3/3)

Further genes annotated to more specific terms (24):
ERCC4, FANCF, PNPO, FANCM, RAD51C, FANCD2, FAAP100, FANCI, XRCC2, BRIP1, SLX4, FANCL, UBE2T, RAD51, FANCG, FANCE, FANCB, BRCA1, FANCA, RFWD3, BRCA2, MAD2L2, FANCC, PALB2
